Organism: Rattus norvegicus
Source: Gene Ontology annotations
Aspect: biological process
Evidence codes: IDA direct assay

Genes annotated directly (1):
- Hsd11b1 (hydroxysteroid 11-beta dehydrogenase 1): involved in, IDA PMID:2808402

Further genes annotated to more specific terms (8):
Cyp11b1, Cyp21a1, Cyp11b3, Cacna1h, Scnn1b, Ednrb, Cyp11b2l1, Cyp11b2

GO term: mineralocorticoid metabolic process
The chemical reactions and pathways involving mineralocorticoids, hormonal C21 corticosteroids synthesized from cholesterol. Mineralocorticoids act primarily on water and electrolyte balance.
Identifier: GO:0008212
Synonyms: mineralocorticoid metabolism
Parent terms: is a steroid metabolic process; is a hormone metabolic process
Child terms with annotated genes: mineralocorticoid biosynthetic process (6); aldosterone metabolic process (7)
